HS940T
Homo sapiens, Harmonizome dataset CCLE Cell Line Gene Mutation Profiles

disease: malignant melanoma (Cell Line Ontology, CLO_0004245)

Set type: cell line
Association: gene-cell line associations by mutation of gene in cell line
Measurement: gene mutation by hybrid capture sequencing

Genes (57):
ADAM17, ADAM28, ADGRG4, AKAP12, AKAP9, ALPK2, ASPH, BCR, BRD3, CDK11B, CDK16, CDK9, CHD8, CLTCL1, CTBP2, CYP3A4, DYRK1A, FGFR3, FLI1, GRIA3, GUCY2C, HNF1A, ILK, INPP4B, ITPR2,
KAT6B, KLK7, LIFR, MAF, MAML3, MAP3K1, MCM3AP, MLLT6, NCAM1, NEK3, NFIA, NPM1, NPR1, NR1H2, NUP214, PAX3, PDGFB, PDIK1L, PIK3C2G, PLK2, PRKCA, RAPGEF2, RASGRF1, RECQL4, RIOK1,
RPS6KL1, SNRK, TEC, TMEM123, TPR, TTN, VEGFC
